Organism: Homo sapiens
Source: miEAA, GO Annotations indirect mature

microRNAs (37):
hsa-let-7c-5p, hsa-miR-124-3p, hsa-miR-126-3p, hsa-miR-128-3p, hsa-miR-132-3p, hsa-miR-133b, hsa-miR-138-5p, hsa-miR-142-5p, hsa-miR-155-3p, hsa-miR-155-5p, hsa-miR-181a-5p, hsa-miR-181b-5p, hsa-miR-181c-5p, hsa-miR-192-5p, hsa-miR-199a-5p, hsa-miR-199b-5p, hsa-miR-200c-3p, hsa-miR-204-5p, hsa-miR-215-5p, hsa-miR-216a-5p, hsa-miR-217-5p, hsa-miR-22-3p, hsa-miR-221-3p, hsa-miR-23b-3p, hsa-miR-29c-3p,
hsa-miR-331-3p, hsa-miR-34a-3p, hsa-miR-34a-5p, hsa-miR-373-3p, hsa-miR-4474-5p, hsa-miR-449a, hsa-miR-449b-5p, hsa-miR-520c-3p, hsa-miR-543, hsa-miR-548at-5p, hsa-miR-9-5p, hsa-miR-92a-3p

microRNA set: maintenance of nucleus location (GO:0051658)
